Organism: Homo sapiens
Source: Human Phenotype Ontology gene annotations

Genes with this phenotype in their diseases (3):
- BMPR1A (bone morphogenetic protein receptor type 1A): Generalized juvenile polyposis/juvenile polyposis coli (ORPHA:329971, very rare)
- ENG (endoglin): Generalized juvenile polyposis/juvenile polyposis coli (ORPHA:329971, very rare)
- SMAD4 (SMAD family member 4): Generalized juvenile polyposis/juvenile polyposis coli (ORPHA:329971, very rare)

Further genes annotated to more specific terms (2):
- MSH3 (mutS homolog 3)
- APC (APC regulator of Wnt signaling pathway)

Phenotype: Small intestinal polyposis
The presence of multiple polyps in the small intestine.
Identifier: HP:0030256
Parent terms: is a Intestinal polyposis
Child terms with annotated genes: Duodenal polyposis (5)
